CAOV3_OVARY
Homo sapiens, Harmonizome dataset CCLE Cell Line Proteomics

High-Grade Serous Ovarian Cancer cell line (Cancer Cell Line Encyclopedia)

Link: https://depmap.org/portal/cell_line/CAOV3_OVARY
Set type: cell line
Association: gene-cell line associations by differential expression of genes across cell lines
Measurement: protein expression by mass spectrometry

Genes (331):
ANKRD40, HDDC2, SVIP, TMPO, PDP2, TTC7B, NOL10, CTSF, HECTD4, PSMG3, HBE1, MECP2, ZNF644, TMEM63B, ATP9A, XYLB, ZFP36L2, RUFY3, NSMCE2, HMGXB4, ST3GAL2, HCRT, AMFR, MAGI3, SNX29,
RPL36AL, ARHGAP5, TBP, TBC1D1, LAMB3, SLX9, MGP, USP34, TRIM56, ITGA3, BCR, RPP14, POLR1A, SMPDL3A, SMAD2, RAVER1, DMAC2L, PRKAR2B, MGMT, MED13L, PFN1, CRTC3, ZNF281, MCM7, MZT1,
R3HCC1L, RBMS3, MAPK8, LLPH, UACA, ATP6V1G1, SUMF2, PET100, PCDHB8, CANX, ATP5F1A, CEP43, THUMPD3, ACTR3B, MAD2L1, ABHD11, HNRNPC, UBL3, SART3, IFT20, MCOLN1, PPP1R2, TCTN3, NPM1, ST3GAL1,
TUBB1, RAB28, GRAMD1B, CWC25, EDC3, YY1AP1, MRPS26, ROS1, TOPBP1, PRMT2IP, TPP2, USP9X, THBS2, MBOAT2, BUB3, UTP25, MRPL34, ESPL1, GPS1, FUBP1, AGR2, TMEM131, MPV17, HNRNPH3, CIAO2B,
FHIP1B, CCDC88B, RFC5, TTI2, PUS1, RPL26L1, ETF1, TFE3, MCMBP, ANXA2, UBASH3A, TUBB3, NRM, PSMD10, GDF15, TSLIG3A, KIF11, DUSP12, TBCEL, UBAP1, PANK3, ZNF407, SUPT4H1, KANSL2, MREG,
PNN, CDPF1, TBC1D22A, SNX24, NEDD4, DNAAF5, AMOTL1, DAPK1, FERRY3, NHERF2, OSBP, TERF2IP, SEC22A, CHN1, TBCD, NUP50, UBXN6, FDFT1, AFF3, KDM3A, CTSD, VDAC2, BCL2L12, PAX8, NOC2L,
ANXA5, TJP3, KRAS, CAMLG, PALM2AKAP2, ZNF516, WDR47, IER3IP1, PPIA, AIMP2, ALKBH5, PTRH1, NFX1, L2HGDH, UTRN, PPA2, IGF1R, MAK16, VTA1, CDK13, NSD1, MMAB, GUF1, CLDN1, TESC,
PANX1, MOXD1, CHKA, PUS3, BIRC2, TSEN15, ZXDC, CAT, PXK, NAA30, CPEB3, SNX21, EAPP, TOMM7, GNL3L, RPL24, TPT1, PPAN, CGN, ACAD11, RXRB, ORC2, PWP2, JUN, ZNHIT1,
MPHOSPH6, TSPYL1, ANKRD54, TGFB1, FAF2, MTRES1, DCTN1, ZHX1, URI1, NCAPH, SCAPER, TFPI, DHX15, LPP, LMO7, IRAK1, NGFR, COG3, GDPD1, AFDN, TRIM24, TUBB2A, THOC7, SART1, SET,
NFIL3, BHLHE40, UBAC2, APOO, EVI5, GNPTG, FAM133B, ARHGEF40, CARS2, ING1, CST3, GLRX3, AP3B1, ITGA5, MRTFB, CDR2L, FUBP3, TSPAN4, RPP38, MSL1, GCC2, DYNLL1, NPAT, HERC5, ARHGAP32,
CDC42BPB, MICAL2, NOA1, DCAF11, FLOT2, SYNE2, WDR13, LTA4H, NDUFS8, ALS2, HNRNPUL1, GSK3A, RAP1B, EPS8L3, MAP2, PSMA1, DPH1, RRP9, ATM, RASSF8, UQCRB, MEA1, LTAP1, TES, DAZAP2,
KPNA1, NUP214, CEL, CCDC97, PAG1, CNIH4, OIP5, RPA1, SOX13, B3GNT2, MVD, MCM5, AIRIM, YARS1, RPA3, MRPL17, PLEKHA4, GALNT14, VPS37B, RIOK1, GTF3A, PHF21A, CNTNAP1, BAK1, BACC1,
RBMX, GTPBP3, ZCCHC3, TRIP11, ACAD10, ATE1, GTF2F1, DPY19L3, TUFT1, EVPL, POLR3E, SCNM1, POLG, MYH10, NBAS, PRKCSH, ARL6IP1, SEPTIN11, CRELD2, CARM1, COX18, POLR1G, MYO1C, GADD45GIP1, MTA1,
NDE1, GNPDA1, DNAJB4, GTPBP10, EHMT2, IRAK4
